Clonic Seizures
Homo sapiens, DisGeNET, all sources

UMLS: C0234535
Class: Disease or Syndrome

Score 0.3 or more (101):
- ABAT (4-aminobutyrate aminotransferase)
- ACAT1 (acetyl-CoA acetyltransferase 1)
- ACHE (acetylcholinesterase (Yt blood group))
- ADCYAP1 (adenylate cyclase activating polypeptide 1)
- ADORA2A (adenosine A2a receptor)
- ADRA1B (adrenoceptor alpha 1B)
- AGT (angiotensinogen)
- ALAD (aminolevulinate dehydratase)
- ALPL (alkaline phosphatase, biomineralization associated)
- APEX1 (apurinic/apyrimidinic endodeoxyribonuclease 1)
- APOE (apolipoprotein E)
- ATP7A (ATPase copper transporting alpha)
- BCHE (butyrylcholinesterase)
- BDNF (brain derived neurotrophic factor)
- CAT (catalase)
- CCK (cholecystokinin)
- CHAT (choline O-acetyltransferase)
- CHRM1 (cholinergic receptor muscarinic 1)
- CHRNA3 (cholinergic receptor nicotinic alpha 3 subunit)
- CHRNA4 (cholinergic receptor nicotinic alpha 4 subunit)
- CHRNA5 (cholinergic receptor nicotinic alpha 5 subunit)
- CHRNA7 (cholinergic receptor nicotinic alpha 7 subunit)
- CHRNB4 (cholinergic receptor nicotinic beta 4 subunit)
- CLU (clusterin)
- ABCC2 (ATP binding cassette subfamily C member 2)
- CNR1 (cannabinoid receptor 1)
- CRH (corticotropin releasing hormone)
- CYP11A1 (cytochrome P450 family 11 subfamily A member 1)
- DRD1 (dopamine receptor D1)
- DRD2 (dopamine receptor D2)
- DRD3 (dopamine receptor D3)
- FAAH (fatty acid amide hydrolase)
- FGF2 (fibroblast growth factor 2)
- FOXG1 (forkhead box G1)
- FOS (Fos proto-oncogene, AP-1 transcription factor subunit)
- GABRA5 (gamma-aminobutyric acid type A receptor subunit alpha5)
- GAD2 (glutamate decarboxylase 2)
- GAMT (guanidinoacetate N-methyltransferase)
- GNB3 (G protein subunit beta 3)
- GRIK1 (glutamate ionotropic receptor kainate type subunit 1)
- HTR1A (5-hydroxytryptamine receptor 1A)
- HTR1B (5-hydroxytryptamine receptor 1B)
- IDH2 (isocitrate dehydrogenase (NADP(+)) 2)
- IFNB1 (interferon beta 1)
- IL1B (interleukin 1 beta)
- IL6 (interleukin 6)
- IMPA1 (inositol monophosphatase 1)
- INS (insulin)
- KCNA2 (potassium voltage-gated channel subfamily A member 2)
- KCNJ11 (potassium inwardly rectifying channel subfamily J member 11)
- KCNQ2 (potassium voltage-gated channel subfamily Q member 2)
- LEP (leptin)
- LETM1 (leucine zipper and EF-hand containing transmembrane protein 1)
- MECP2 (methyl-CpG binding protein 2)
- MT3 (metallothionein 3)
- NGF (nerve growth factor)
- NGFR (nerve growth factor receptor)
- NOS1 (nitric oxide synthase 1)
- NOS2 (nitric oxide synthase 2)
- NPY (neuropeptide Y)
- OPRK1 (opioid receptor kappa 1)
- OPRM1 (opioid receptor mu 1)
- OXT (oxytocin/neurophysin I prepropeptide)
- PAM (peptidylglycine alpha-amidating monooxygenase)
- PDYN (prodynorphin)
- POLG (DNA polymerase gamma, catalytic subunit)
- POMC (proopiomelanocortin)
- PRKCD (protein kinase C delta)
- PTGS2 (prostaglandin-endoperoxide synthase 2)
- PVALB (parvalbumin)
- REST (RE1 silencing transcription factor)
- SLC1A1 (solute carrier family 1 member 1)
- SLC2A1 (solute carrier family 2 member 1)
- SLC6A1 (solute carrier family 6 member 1)
- SLC6A2 (solute carrier family 6 member 2)
- SLC8A1 (solute carrier family 8 member A1)
- SLC8A3 (solute carrier family 8 member A3)
- SOD2 (superoxide dismutase 2)
- SST (somatostatin)
- SSTR2 (somatostatin receptor 2)
- CDKL5 (cyclin dependent kinase like 5)
- SYN2 (synapsin II)
- TBCD (tubulin folding cofactor D)
- TCF4 (transcription factor 4)
- TRH (thyrotropin releasing hormone)
- TSC1 (TSC complex subunit 1)
- TSC2 (TSC complex subunit 2)
- SLC30A1 (solute carrier family 30 member 1)
- MPDZ (multiple PDZ domain crumbs cell polarity complex component)
- NRP2 (neuropilin 2)
- SIGMAR1 (sigma receptor chaperone 1)
- PNKP (polynucleotide kinase 3'-phosphatase)
- GHRL (ghrelin and obestatin prepropeptide)
- RBFOX1 (RNA binding fox-1 homolog 1)
- CNNM2 (cyclin and CBS domain divalent metal cation transport mediator 2)
- PLPPR1 (phospholipid phosphatase related 1)
- SLC17A7 (solute carrier family 17 member 7)
- SLC12A5 (solute carrier family 12 member 5)
- MIB1 (MIB E3 ubiquitin protein ligase 1)
- PIGM (phosphatidylinositol glycan anchor biosynthesis class M)
- HCN1 (hyperpolarization activated cyclic nucleotide gated potassium channel 1)

Score 0.1 to 0.3 (1):
- ABCB1 (ATP binding cassette subfamily B member 1)

Score below 0.1, mostly text-mined (20):
SUB1, CDKN2A, CDKN2B, PPARA, ALDH18A1, REN, RPS19, S100A9, SLC1A2, CDK2AP2, MRPL28, RPP14, LAMTOR2, NXT1, SF3B6, POLE4, POLD4, H3P9, H3P8, H3P5
